# NCI-H2227

Organism: Homo sapiens
Source: Harmonizome dataset COSMIC Cell Line Gene CNV Profiles
Set type: cell line
Association: gene-cell line associations by copy number variation of gene across cell lines
Measurement: copy number variation by microarray

disease: carcinoma; small cell lung cancer (Cell Line Ontology, CLO_0008066)

High copy number (194):
ZNF28, SYNE4, APLP1, LRFN3, HSPB6, NFKBID, COX6B1, KMT2B, PRODH2, CLIP3, UPK1A-AS1, THAP8, KIRREL2, SDHAF1, KRTDAP, ETV2, ARHGAP33, UPK1A, HCST, U2AF1L4, TYROBP, IGFLR1, HAUS5, ZBTB32, NPHS1,
WDR62, PSENEN, LIN37, ALKBH6, RBM42, LOC100506469, FFAR2, LOC100128682, HAMP, TMEM147, LSR, ZNF571-AS1, FAM187B, LGI4, USF2, FXYD1, FXYD3, FXYD5, FXYD7, CD22, HPN-AS1, ZNF569, ZNF793, MIR5196, DMKN,
SBSN, ZNF570, ATP4A, ZNF571, FFAR1, HPN, MAG, GRAMD1A, ZNF527, ZNF540, GAPDHS, SCN1B, GARRE1, TSLIG3C, SPINT2, GPATCH1, GPI, ZNF792, YIF1B, C19orf33, RHPN2, SLC7A10, ZFP30, LRP3, DPF1,
KCNK6, CATSPERG, LSM14A, PSMD8, WDR88, RASGRP4, FAAP24, GGN, SPRED3, PDCD2L, PPP1R14A, PAK4, IFNL2, CAPN12, LOC400685, ACP7, LINC00904, ZNF181, RYR1, CEP89, SCGB2B2, WTIP, IFNL3, SCGB1B2P, CHST8,
ZNF30, MAP4K1, KCTD15, EIF3K, ZNF599, IFNL4, SCGB2B3P, UBA2, LGALS7, SYCN, ZNF302, ACTN4, NCCRP1, NFKBIB, PDCD5, HNRNPL, SLC7A9, LOC100505835, RINL, TDRD12, CEBPG, ECH1, CEBPA, ZNF781, LOC400684,
RGS9BP, PEPD, MRPS12, FBXO17, SIRT2, LINC00906, CEBPA-DT, ANKRD27, FBXO27, DPY19L3, ZNF507, SARS2, NUDT19, UQCRFS1, LRFN1, IFNL1, LINC03103, GMFG, SAMD4B, PAF1, EID2, SELENOV, LGALS13, MIR4530, ZFP36,
EID2B, SUPT5H, PLEKHG2, DLL3, TIMM50, TSHZ3, RPS16, MED29, LOC100129935, LGALS14, LGALS16, LGALS17A, CLC, ZNF536, POP4, LOC284395, VSTM2B, URI1, PSG4, LOC100289650, PSG6, FFAR3, PSG11, PSG5, PSG1,
PSG7, PSG3, PSG10P, PSG2, ZNF875, NSFP1, LRRC37A, LGALS4, NSF, LGALS7B, LRRC37A2, ARL17A, WDR87, ZNF573, SIPA1L3, LOC100631378, LOC644554, ZNF607, TBL1XR1

Low copy number (5):
ADAM12 FANK1 FANK1-AS1 DHX32 LOC284344
